Set: PCSK6
Species: Homo sapiens
Database: Enrichr library Enrichr Submissions TF-Gene Coocurrence
Set type: genes that most often occur with a transcription factor in gene lists submitted by users
Resource: http://amp.pharm.mssm.edu/Enrichr

Genes (299):
ABAT, ABCA1, ABCC3, ABLIM1, ACSL1, ACTA2, ADAMTS1, AHNAK, AKAP12, ALDH1A1, ALDH1A3, ALDH1L1, ALPL, AMOTL2, ANGPTL4, ANK1, ANK3, ANO1, ANXA1, ANXA3, APOE, AQP1, ASS1, ATF3, ATP1B1,
AURKB, BHLHE40, BMP4, BMP7, BTG2, C3, CA2, CACNA1A, CADM1, CALD1, CAV1, CAVIN2, CCDC80, CCN1, CCN2, CCND1, CD36, CD44, CD55, CD9, CDKN1A, CDKN1C, CELSR1, CFH, CHEK2,
CHN2, CKB, CLU, COBL, COL12A1, COL14A1, COL18A1, COL1A1, COL1A2, COL3A1, COL4A1, COL4A2, COL5A1, COL6A1, COL6A2, COLEC11, CP, CPM, CRIM1, CRISPLD2, CTDSP2, CXCL10, CXCL12, CXCL14, CYP1B1,
DAB2, DCN, DDAH1, DDR2, DGAT2, DHCR24, DHRS3, DLC1, DMD, DNPEP, DPP4, DPYSL2, DUSP1, DUSP4, DUSP6, EDNRB, EFEMP1, EGFR, EGLN3, EGR1, ELOVL6, EMP1, ENPP2, EPAS1, EPHA2,
EPHA4, EPHX1, ERRFI1, F2R, F3, FADS1, FANCA, FAT1, FBLN2, FBN1, FGF1, FGFR1, FGFR2, FHL1, FHL2, FLNB, FMO4, FN1, FOS, FST, FSTL1, FZD9, GAS7, GASK1B, GDF15,
GHR, GJA1, GPRC5B, GPX3, GRB10, GSN, HHAT, HOOK1, HOOK2, HPGD, HSPB1, HSPB8, HSPG2, HTRA1, ICAM1, ID1, ID2, ID3, IGF1, IGFBP3, IGFBP4, IGFBP5, IQGAP2, IRS2, ITGA6,
ITGB5, ITIH5, ITM2C, JAG1, JUN, KANK1, KLF4, KLF9, LAMA2, LGALS1, LGALS12, LGALS3, LGALS3BP, LGALSL, LIFR, LIMCH1, LMO7, LOX, LOXL2, LPAR1, LPL, LRIG1, LTBP1, LTBP4, MAF,
MAFB, MFGE8, MFSD2A, MGLL, MGP, MGST1, MLF2, MME, MMP2, MRTFA, MTSS1, MTUS1, MYL9, MYLK, MYO10, MYO1B, MYOF, NAV2, NCAM1, NCOA3, NDRG1, NDRG2, NFIA, NFIB, NIBAN1,
NID1, NID2, NPNT, NPPC, NPR3, NR4A1, NRP1, NRP2, NT5E, NTN1, NTRK2, OGN, PALLD, PCDH7, PCDHB16, PCOLCE2, PDGFA, PDGFRA, PDK4, PDPK1, PGF, PHLDA1, PLCE1, PLPP3, PLTP,
PMEPA1, PMP22, POLR2D, POSTN, PPARG, PPL, PRELP, PRG2, PRKCSH, PRNP, PROS1, PRSS23, PTGS2, PTP4A3, PTPRD, PTPRF, PXDN, RUNX1, SDC4, SELENOP, SEMA3C, SEMA5A, SEMA6A, SERPINB8, SERPINE1,
SERPINE2, SERPINF1, SFRP1, SGK1, SGK3, SLC1A3, SLC2A1, SLC4A4, SLC7A11, SLC7A2, SLIT2, SLIT3, SMIM29, SMOC1, SMOC2, SOAT2, SORBS1, SORBS2, SORCS2, SORL1, SPARC, SPARCL1, SPP1, ST6GAL1, SULF1,
SULF2, SYNM, TAGLN, TGFB2, TGFBI, TGFBR3, TGM2, THBD, THBS1, THBS2, TIMP2, TIMP3, TINAGL1, TNC, TNS1, TNXB, TPM1, TXNIP, UNC5B, VCAN, VEGFA, VIM, VLDLR, VSIG2
